Gene list: atp1a1
Species: Homo sapiens
Database: Harmonizome dataset GeneRIF Biological Term Annotations
Description: ATPase, Na+/K+ transporting, alpha 1 polypeptide. The protein encoded by this gene belongs to the family of P-type cation transport ATPases, and to the subfamily of Na+/K+ -ATPases. Na+/K+ -ATPase is an integral membrane protein responsible for establishing and maintaining the electrochemical gradients of Na and K ions across the plasma membrane. These gradients are essential for osmoregulation, for sodium-coupled transport of a variety of organic and inorganic molecules, and for electrical excitability of nerve and muscle. This enzyme is composed of two subunits, a large catalytic subunit (alpha) and a smaller glycoprotein subunit (beta). The catalytic subunit of Na+/K+ -ATPase is encoded by multiple genes. This gene encodes an alpha 1 subunit. Multiple transcript variants encoding different isoforms have been found for this gene. [provided by RefSeq, May 2009] (NCBI Entrez Gene Database, 476)
Set type: biological term
Association: gene-biological term associations from literature-supported statements describing functions of genes
Measurement: association by literature curation

Genes (9):
- ATP1A1 (ATPase Na+/K+ transporting subunit alpha 1)
- ATP1B1 (ATPase Na+/K+ transporting subunit beta 1)
- ATP2B3 (ATPase plasma membrane Ca2+ transporting 3)
- CACNA1D (calcium voltage-gated channel subunit alpha1 D)
- HEXIM1 (HEXIM P-TEFb complex subunit 1)
- KCNJ5 (potassium inwardly rectifying channel subfamily J member 5)
- NR3C1 (nuclear receptor subfamily 3 group C member 1)
- NRF1 (nuclear respiratory factor 1)
- SCNN1A (sodium channel epithelial 1 subunit alpha)
